Gene class: Tissue expression cluster 58: Skin - Keratinization
Species: Homo sapiens
Database: Human Protein Atlas

Genes (193):
AACS, ABHD5, ADAM15, ADGRD2, ADGRF4, ADRB2, AHNAK, AHNAK2, AJUBA, ALS2CL, ANKRD22, ANKRD35, ANXA8L1, AOPEP, APH1A, APLF, ARHGAP40, ARHGEF19, ARHGEF5, ATP6V1C2, ATXN3, BICD2, BNIPL, BTAF1, C1orf74,
C5orf46, C6orf15, CAPNS2, CCND1, CD44, CELSR1, CLDN1, COL6A5, COL7A1, COXFA4L2, CPA4, CTDSPL, CYP27C1, CYP4F22, DAAM1, DAPL1, DDB2, DSC3, DSP, DUOX1, EDARADD, EFNA4, EFNA5, EFNB1, EGLN3,
EGR3, EMP2, EPHB3, ETV3, FAM110A, FAM25C, FAM25G, FGD6, FOXN1, GAL3ST4, GCOM1, GGCT, GJB3, GPNMB, GRHL2, HECA, HES1, HOXA9, IFFO2, IL20RA, IL20RB, IL36B, IL36G, IL36R, IL36RN,
INKA1, IQANK1, IRF6, IRX2, IRX3, IRX4, IRX5, IRX6, KCTD15, KLF4, KLF8, KLK7, KLK9, KRT17, KRT32, KRT80, KRTAP5-8, LGALS7, LRIG3, LRRC15, LRRC8E, LTB4R, LTB4R2, MAML3, MAN1B1,
MAP3K6, MCM9, METRNL, MGME1, MNMIP1, MXRA5, MYC, N4BP1, NBPF26, NIPAL2, NLRP1, OR2A42, PARD6G, PERP, PGLYRP3, PGLYRP4, PIGC, PKP1, PLA2G2F, PLA2G4D, PLA2G4E, PNLIPRP3, POF1B, POSTN, PPP1R13L,
PPP1R14C, PSMD5, PTGS1, PTPN14, RAB7B, RALBP1, RAPGEFL1, RASGEF1B, RASSF10, RDH13, RNF135, RNF39, RPTN, RTL10, SACK1B, SACK1C, SACK1G, SBSN, SDR42E1, SDR9C7, SEMA4A, SERPINB12, SERPINB8, SH3BP2, SH3RF2,
SIK1, SLC10A6, SLC35F6, SLC39A2, SLC44A5, SLC46A2, SMARCD2, SP5, SPTLC3, SPTSSB, STARD5, SYT8, TANC1, TEC, TFAP2C, TGM5, TLCD3A, TMEM154, TMEM254, TMEM265, TMEM86A, TMPRSS13, TNFRSF18, TNS4, TP63,
TRAFD1, TRIM35, TSPAN10, TUFT1, TUT7, TYRP1, UNC93A, VSIG8, WDFY2, WEE1, WNT10A, WNT2B, WNT4, XG, XKRX, XRCC3, ZFP64, ZNF121
